Relations of Homo sapiens DGCR6L in MSigDB transcription factor motif sets, through Pathway Commons

DGCR6L has its expression controlled by SP1.